Organism: Homo sapiens
Source: miEAA, miRTarBase mature

microRNAs (2):
hsa-miR-210-3p, hsa-miR-518c-3p

microRNA set: HSD17B1
